# TG(22:5(4Z,7Z,10Z,13Z,16Z)/22:2(13Z,16Z)/18:4(6Z,9Z,12Z,15Z))

Organism: Homo sapiens
Source: Harmonizome dataset HMDB Metabolites of Enzymes
Set type: metabolite
Association: protein-metabolite associations by manual literature curation
Measurement: association by literature curation

Genes (34):
- LIPC (lipase C, hepatic type)
- CD36 (CD36 molecule (CD36 blood group))
- APOC3 (apolipoprotein C3)
- DGAT1 (diacylglycerol O-acyltransferase 1)
- CPT1A (carnitine palmitoyltransferase 1A)
- LIPF (lipase F, gastric type)
- MOGAT2 (monoacylglycerol O-acyltransferase 2)
- CPT2 (carnitine palmitoyltransferase 2)
- PNLIPRP1 (pancreatic lipase related protein 1)
- APOA1 (apolipoprotein A1)
- LIPG (lipase G, endothelial type)
- CEL (carboxyl ester lipase)
- MGLL (monoglyceride lipase)
- PNLIP (pancreatic lipase)
- LIPE (lipase E, hormone sensitive type)
- APOA4 (apolipoprotein A4)
- APOB (apolipoprotein B)
- APOE (apolipoprotein E)
- CES1 (carboxylesterase 1)
- SLC27A1 (solute carrier family 27 member 1)
- MTTP (microsomal triglyceride transfer protein)
- CPT1B (carnitine palmitoyltransferase 1B)
- LPL (lipoprotein lipase)
- PNLIPRP2 (pancreatic lipase related protein 2 (gene/pseudogene))
- P4HB (prolyl 4-hydroxylase subunit beta)
- PLB1 (phospholipase B1)
- MOGAT3 (monoacylglycerol O-acyltransferase 3)
- APOA5 (apolipoprotein A5)
- DGAT2 (diacylglycerol O-acyltransferase 2)
- MOGAT1 (monoacylglycerol O-acyltransferase 1)
- PNPLA3 (patatin like domain 3, 1-acylglycerol-3-phosphate O-acyltransferase)
- LIPA (lipase A, lysosomal acid type)
- PNPLA4 (patatin like domain 4, phospholipase and triacylglycerol lipase)
- CETP (cholesteryl ester transfer protein)

Link: http://www.hmdb.ca/metabolites/HMDB55071
